# vasoactive intestinal polypeptide receptor activity

Organism: Canis lupus familiaris
Source: Gene Ontology annotations
Aspect: molecular function
Evidence codes: IEA electronic annotation

Combining with vasoactive intestinal polypeptide to initiate a change in cell activity.

Genes annotated directly (3):
- ADCYAP1R1 (ADCYAP receptor type I): enables, IEA
- VIPR1 (vasoactive intestinal peptide receptor 1): enables, IEA
- VIPR2 (vasoactive intestinal peptide receptor 2): enables, IEA

Identifier: GO:0004999
Parent terms: is a G protein-coupled receptor activity
